Organism: Mus musculus
Source: miEAA, miRWalk Pathways mature

microRNAs (23):
mmu-let-7b-5p, mmu-miR-124-3p, mmu-miR-136-5p, mmu-miR-146a-5p, mmu-miR-149-5p, mmu-miR-150-5p, mmu-miR-15a-5p, mmu-miR-16-5p, mmu-miR-17-5p, mmu-miR-181a-5p, mmu-miR-206-3p, mmu-miR-219a-5p, mmu-miR-23b-3p, mmu-miR-26a-5p, mmu-miR-297a-5p, mmu-miR-301b-3p, mmu-miR-324-3p, mmu-miR-340-5p, mmu-miR-34a-5p, mmu-miR-34b-5p, mmu-miR-451a, mmu-miR-7b-5p, mmu-miR-9-5p

microRNA set: P00045 Notch signaling pathway
